Organism: Mus musculus
Source: Mouse Genome Informatics, Mammalian Phenotype annotations of single-gene genotypes

Genes whose perturbation gives this phenotype (1):
- Il6st (interleukin 6 signal transducer): Il6st<tm1Thir>/Il6st<tm1Thir> PMID:10661409

Further genes annotated to more specific terms (3):
- Hoxa10 (homeobox A10)
- Foxc1 (forkhead box C1)
- Msh5 (mutS homolog 5)

Phenotype: abnormal peritoneum morphology
any structural anomaly of the serous sac, consisting of mesothelium and a thin external layer of irregular connective tissue, that lines the abdominopelvic cavity and covers most of the viscera contained therein; it forms two sacs: the peritoneal (or greater) sac and the omental bursa (lesser sac) connected by the omental foramen
Identifier: MP:0009216
Synonyms: abnormal membrana abdominis
Parent terms: is a abnormal abdominal wall morphology
Child terms with annotated genes: abnormal peritoneal vaginal process morphology (1); abnormal ovarian bursa morphology (2)
